PI4KAP2 (Homo sapiens): relations recorded in curated interaction databases

PI4KAP2 interacts with APPBP2 (IntAct/BioGRID) [PMID 16189514, 25416956]; ECE2 (BioGRID) [PMID 33961781]; EEF1AKMT4 (BioGRID) [PMID 33961781]; EEF1AKMT4-ECE2 (BioGRID) [PMID 33961781]; GSTCD (BioGRID) [PMID 33961781]; PI4KA (BioGRID) [PMID 33961781].